Compounds and their targets, Probes & Drugs
Organism: Homo sapiens

WAY-238601: KMT2A (biochemical pActivity 5.25); MEN1 (biochemical pActivity 5.25)
WAY-117311: KMT2A (biochemical pActivity 5.25); MEN1 (biochemical pActivity 5.25)
NCGC00167772-01: KMT2A (biochemical pActivity 5.25); MEN1 (biochemical pActivity 5.25); PIM1 (inhibitor; biochemical pActivity 5.89)
PD233725: KMT2A (biochemical pActivity 5.25); MEN1 (biochemical pActivity 5.25); TGR (biochemical pActivity 4.1)
T3Inh-1: KMT2A (biochemical pActivity 5.25); USP2 (biochemical pActivity 5.55); MAPT (biochemical pActivity 6.75)
strychnine: KMT2A (biochemical pActivity 5.3); MEN1 (biochemical pActivity 5.3)
PD227148: KMT2A (biochemical pActivity 5.3); MEN1 (biochemical pActivity 5.3)
WAY-631878: KMT2A (biochemical pActivity 5.35); MEN1 (biochemical pActivity 5.35)
PD230200: KMT2A (biochemical pActivity 5.35); MEN1 (biochemical pActivity 5.35)
PD232622: KMT2A (biochemical pActivity 5.35); MEN1 (biochemical pActivity 5.35)
PD232992: KMT2A (biochemical pActivity 5.4); MEN1 (biochemical pActivity 5.4)
IS20: KMT2A (biochemical pActivity 5.4); MEN1 (biochemical pActivity 5.4); PROKR1 (agonist; biochemical pActivity 7.36)
PD230250: KMT2A (biochemical pActivity 5.4); MEN1 (biochemical pActivity 5.4); SMN1 (biochemical pActivity 6.5)
Nicarbazin: KMT2A (biochemical pActivity 5.45); MEN1 (biochemical pActivity 5.45)
CALP1: KMT2A (biochemical pActivity 5.45); MEN1 (biochemical pActivity 5.45)
WAY-334250: KMT2A (biochemical pActivity 5.45); MEN1 (biochemical pActivity 5.45)
PD230843: KMT2A (biochemical pActivity 5.45); MEN1 (biochemical pActivity 5.45); MAPT (biochemical pActivity 5.48)
PD232178: KMT2A (biochemical pActivity 5.45); MEN1 (biochemical pActivity 5.45); NS1 (biochemical pActivity 6.5)
WAY-321339: KMT2A (biochemical pActivity 5.5); MEN1 (biochemical pActivity 5.5)
CL-420294: KMT2A (biochemical pActivity 5.5); MEN1 (biochemical pActivity 5.5)
PD232426: KMT2A (biochemical pActivity 5.5); MEN1 (biochemical pActivity 5.5)
PD233288: KMT2A (biochemical pActivity 5.5); MEN1 (biochemical pActivity 5.5); ATM (biochemical pActivity 5.5)
PD229624: KMT2A (biochemical pActivity 5.5); MEN1 (biochemical pActivity 5.5); RORC (biochemical pActivity 5.08)
WAY-299017: KMT2A (biochemical pActivity 5.5); MEN1 (biochemical pActivity 5.5); RXFP1 (biochemical pActivity 4.45)
WAY-351142: KMT2A (biochemical pActivity 5.55)
WAY-275846: KMT2A (biochemical pActivity 5.55); MEN1 (biochemical pActivity 5.55)
PD226646: KMT2A (biochemical pActivity 5.55); MEN1 (biochemical pActivity 5.55)
PD229055: KMT2A (biochemical pActivity 5.55); MEN1 (biochemical pActivity 5.55); L3MBTL1 (biochemical pActivity 7.0)
PD120771: KMT2A (biochemical pActivity 5.55); MEN1 (biochemical pActivity 5.55); POLB (biochemical pActivity 4.05)
PD226306: KMT2A (biochemical pActivity 5.6); MEN1 (biochemical pActivity 5.6)
PD228454: KMT2A (biochemical pActivity 5.8); AMPC (biochemical pActivity 4.4)
PD226205: KMT2A (biochemical pActivity 5.8); MEN1 (biochemical pActivity 5.8); RORC (biochemical pActivity 4.7)
WAY-278234: KMT2A (biochemical pActivity 5.9); MEN1 (biochemical pActivity 5.9)
PD232666: KMT2A (biochemical pActivity 5.9); MEN1 (biochemical pActivity 5.9)
PD241837: KMT2A (biochemical pActivity 5.9); MEN1 (biochemical pActivity 5.9); HRH4 (cellular pActivity 6.47)
WAY-351854: KMT2A (biochemical pActivity 6.0)
WAY-644863: KMT2A (biochemical pActivity 6.0); ALDH1A1 (biochemical pActivity 4.6); RORC (biochemical pActivity 4.82)
NELARABINE: KMT2A (biochemical pActivity 6.0); MEN1 (biochemical pActivity 6.0)
PD128031: KMT2A (biochemical pActivity 6.1); MEN1 (biochemical pActivity 6.1); THRB (biochemical pActivity 4.45)
WAY-350547: KMT2A (biochemical pActivity 6.15); MEN1 (biochemical pActivity 6.15)
